# spermatogenic failure 38

Organism: Rattus norvegicus
Source: Alliance of Genome Resources disease annotations
Evidence codes: IEA electronic annotation

A spermatogenic failure characterized by multiple morphologic abnormalities of the flagella resulting in infertility and asthenoteratozoospermia that has material basis in homozygous or compound heterozygous mutation in the ARMC2 gene on chromosome 6q21.

Associated genes (1):
- Armc2 (armadillo repeat containing 2): implicated via orthology, IEA based on ARMC2 (Hsa), Armc2 (Mmu)

Identifier: DOID:0111919
Synonyms: ARMC2-RELATED DISORDER; SPGF38
Parent terms: is a autosomal recessive disease; is a spermatogenic failure
